Lactosylceramide (d18:1/22:0)
Homo sapiens, Harmonizome dataset HMDB Metabolites of Enzymes

Link: http://www.hmdb.ca/metabolites/HMDB11594
Set type: metabolite
Association: protein-metabolite associations by manual literature curation
Measurement: association by literature curation

Genes (64):
- A4GALT (alpha 1,4-galactosyltransferase (P1PK blood group))
- ABCA7 (ATP binding cassette subfamily A member 7)
- ACER1 (alkaline ceramidase 1)
- ACER2 (alkaline ceramidase 2)
- ASAH1 (N-acylsphingosine amidohydrolase 1)
- ASAH2 (N-acylsphingosine amidohydrolase 2)
- ASAH2B (N-acylsphingosine amidohydrolase 2B)
- B3GALT5 (beta-1,3-galactosyltransferase 5)
- B3GNT5 (UDP-GlcNAc:betaGal beta-1,3-N-acetylglucosaminyltransferase 5)
- B4GALNT1 (beta-1,4-N-acetyl-galactosaminyltransferase 1)
- B4GALT6 (beta-1,4-galactosyltransferase 6)
- CD1A (CD1a molecule)
- CD1B (CD1b molecule)
- CD1C (CD1c molecule)
- CD1D (CD1d molecule)
- CD1E (CD1e molecule)
- CERS1 (ceramide synthase 1)
- CERS5 (ceramide synthase 5)
- CERT1 (ceramide transporter 1)
- CPTP (ceramide-1-phosphate transfer protein)
- ENPP7 (ectonucleotide pyrophosphatase/phosphodiesterase 7)
- GALC (galactosylceramidase)
- GBA1 (glucosylceramidase beta 1)
- GBA2 (glucosylceramidase beta 2)
- GBGT1 (globoside alpha-1,3-N-acetylgalactosaminyltransferase 1 (FORS blood group))
- GLTP (glycolipid transfer protein)
- GLTPD2 (glycolipid transfer protein domain containing 2)
- GM2A (ganglioside GM2 activator)
- GPAA1 (glycosylphosphatidylinositol anchor attachment 1)
- HEXA (hexosaminidase subunit alpha)
- HEXB (hexosaminidase subunit beta)
- KLRB1 (killer cell lectin like receptor B1)
- LBP (lipopolysaccharide binding protein)
- NEU1 (neuraminidase 1)
- NPC2 (NPC intracellular cholesterol transporter 2)
- PIGA (phosphatidylinositol glycan anchor biosynthesis class A)
- PIGB (phosphatidylinositol glycan anchor biosynthesis class B)
- PIGC (phosphatidylinositol glycan anchor biosynthesis class C)
- PIGF (phosphatidylinositol glycan anchor biosynthesis class F)
- PIGG (phosphatidylinositol glycan anchor biosynthesis class G (EMM blood group))
- PIGH (phosphatidylinositol glycan anchor biosynthesis class H)
- PIGK (phosphatidylinositol glycan anchor biosynthesis class K)
- PIGL (phosphatidylinositol glycan anchor biosynthesis class L)
- PIGM (phosphatidylinositol glycan anchor biosynthesis class M)
- PIGN (phosphatidylinositol glycan anchor biosynthesis class N)
- PIGO (phosphatidylinositol glycan anchor biosynthesis class O)
- PIGP (phosphatidylinositol glycan anchor biosynthesis class P)
- PIGQ (phosphatidylinositol glycan anchor biosynthesis class Q)
- PIGS (phosphatidylinositol glycan anchor biosynthesis class S)
- PIGT (phosphatidylinositol glycan anchor biosynthesis class T)
- PIGU (phosphatidylinositol glycan anchor biosynthesis class U)
- PIGV (phosphatidylinositol glycan anchor biosynthesis class V)
- PIGW (phosphatidylinositol glycan anchor biosynthesis class W)
- PIGX (phosphatidylinositol glycan anchor biosynthesis class X)
- PIGY (phosphatidylinositol glycan anchor biosynthesis class Y)
- PIGZ (phosphatidylinositol glycan anchor biosynthesis class Z (Gwada blood group))
- PLEKHA8 (pleckstrin homology domain containing A8)
- PLEKHA8P1 (pleckstrin homology domain containing A8 pseudogene 1)
- SMPD1 (sphingomyelin phosphodiesterase 1)
- SMPD2 (sphingomyelin phosphodiesterase 2)
- SMPD3 (sphingomyelin phosphodiesterase 3)
- SMPD4 (sphingomyelin phosphodiesterase 4)
- ST3GAL5 (ST3 beta-galactoside alpha-2,3-sialyltransferase 5)
- UGCG (UDP-glucose ceramide glucosyltransferase)
